combined oxidative phosphorylation deficiency 1
Homo sapiens, DISEASES (Jensen lab), knowledge channel; confidence from 1 to 5

A combined oxidative phosphorylation deficiency that has material basis in homozygous or compound heterozygous mutation in the GFM1 gene on chromosome 3q25.32.

Identifier: DOID:0111474
Synonyms: COXPD1; early fatal progressive hepatoencephalopathy; GFM1-RELATED CONDITION; hepatoencephalopathy due to combined oxidative phosphorylation defect type 1; hepatoencephalopathy due to COXPD1
Parent terms: is a autosomal recessive disease; is a combined oxidative phosphorylation deficiency; is a hepatic encephalopathy

Genes annotated directly (1):
- GFM1 (G elongation factor mitochondrial 1): confidence 5, MedlinePlus
